Gene set: Other/unspecified rheumatoid arthritis RHEUMA NOS
Species: Homo sapiens
Database: Enrichr library UK Biobank GWAS v1
Set type: genes mapped to variants associated with a trait
Resource: https://www.ukbiobank.ac.uk/tag/gwas/

Genes (11):
- C1orf52 (chromosome 1 open reading frame 52)
- DDX39B (DExD-box helicase 39B)
- HLA-DPB1 (major histocompatibility complex, class II, DP beta 1)
- HLA-DQA1 (major histocompatibility complex, class II, DQ alpha 1)
- HLA-DRB1 (major histocompatibility complex, class II, DR beta 1)
- LTB (lymphotoxin beta)
- MICA (MHC class I polypeptide-related sequence A)
- MUC21 (mucin 21, cell surface associated)
- NSMCE2 (NSE2 SUMO ligase component of SMC5/6 complex)
- RING1 (ring finger protein 1)
- TNXB (tenascin XB)
